Organism: Caenorhabditis elegans
Source: Gene Ontology annotations
Aspect: biological process
Evidence codes: IMP mutant phenotype

Genes annotated directly (1):
- spd-1 (Protein regulator of cytokinesis 1): involved in, IMP PMID:21246755

GO term: ciliary body morphogenesis
The process in which the ciliary body generated and organized. The ciliary body is the circumferential tissue inside the eye composed of the ciliary muscle and ciliary processes.
Identifier: GO:0061073
Parent terms: is a anatomical structure morphogenesis; part of camera-type eye morphogenesis
